# HSP104

Organism: Saccharomyces cerevisiae
Source: Enrichr library PPI Hub Proteins
Set type: proteins that physically interact with the named protein or belong to its complex
Resource: http://amp.pharm.mssm.edu/X2K

Genes (360):
AME1, LYS4, HRR25, HCA4, MFB1, ATP25, PHR1, IKI3, CSH1, SGF11, HPA2, SNQ2, KIP2, BNA3, RCY1, SGT2, PHO11, ECM2, NPL6, GLY1, STB1, SEC27, SPT16, HSP78, FUS1,
BRE4, LYS12, PRI1, PDS1, RBK1, PUF2, FRS1, CBF5, VPS4, NOP6, DIG2, ZDS1, WTM1, FCY1, MSD1, RPB10, KIN2, ESS1, RPC17, SEC23, IRC20, RPG1, VPS33, TFA1, COP1,
SKT5, RSM24, SFH1, ADR1, SSA1, MSB4, PUF6, ISW2, NTC20, CHL1, SGV1, ENO2, DNF3, ECM11, NPL3, TOR1, SDA1, GUS1, SET2, RRP45, YND1, YIP5, HNT3, XRS2, SSM4,
TFA2, HDA2, CDC34, GPA1, CDC73, AAP1, SCP160, AGC1, MAK5, RBG1, ATG2, RSC2, OSM1, MDM20, SEH1, GSH1, TEF1, PCL6, GPB2, UTP4, ASF2, ASE1, ESF1, CLN2, DLD3,
PSK2, SMC6, OSH7, KAE1, FAB1, SSC1, TPA1, MDL2, GAR1, MSS116, PDA1, IML1, ACF4, ALA1, RDH54, MLH1, ALD6, PRP8, ROT2, SAW1, HFA1, SEN2, CPR6, RTS3, MEC1,
JJJ1, DBP1, NCE103, KHA1, SSE2, MNL1, SUV3, DIP2, CAT8, SOH1, GAL1, MDJ2, RPN6, NET1, BCH2, SEC28, ARO9, YAT2, UTP20, VIP1, CDC43, MGM101, THO2, MIP6, RFA1,
NTG2, MAD1, VAS1, CWC2, RAM2, YLF2, PSY2, RPA43, RRF1, YDJ1, PRP5, TMA16, NDT80, MSH3, ORC3, OXP1, STI1, VHT1, DOA1, ADE16, PNO1, URN1, PLC1, RTF1, RTG2,
ESF2, CLU1, SDO1, SKG3, CYB2, ALG11, NTA1, SKI2, HPR1, REV1, CAJ1, PKC1, COA1, LPD1, ALR2, SGF73, ELG1, MCM7, GIP2, ZEO1, PIM1, ROG3, TMA46, NOP7, BNI1,
YPT6, EPL1, DIC1, SLU7, CTI6, GPB1, ADY3, FRE5, HTA2, MET10, MSM1, VTH2, SAS10, CDC11, POL5, RAI1, VTC2, MMS22, CIN8, SCP1, RMT2, HRB1, DPH1, GGA1, MST28,
UTP8, TOM70, MEC3, PET309, TAF6, ITC1, TTI1, TRK2, SNF1, MEF1, SSA2, PHM7, HHF1, PET54, ERJ5, YAP1, FAS2, RRP6, AI2, TRZ1, DGR2, PPX1, MSH6, CRG1, URB2,
RPS11A, RPB2, GIN4, DUG2, HSC82, ESC1, VPS64, AIM23, COG6, ILV2, RPT4, SDH2, MRD1, DIA4, PRP6, SAP185, HAP1, HMT1, POL32, HO, SSE1, RGA1, SLD5, TOM1, UTP9,
ATG5, SRB5, SRS2, FKS1, RSC3, PBA1, RRP12, SEC31, RSP5, EFB1, SER33, PDI1, ARG3, CDC48, MET32, RNR2, RTT103, SEN1, PRP43, ARO1, SPC42, MOT1, PSP2, BLM10, PPM2,
CRN1, MTO1, CYS4, APL6, HRD1, CHS3, LAM1, HEM12, PFK26, RSM23, SFB2, SET6, INO80, IPI1, TCM62, CWC22, SGN1, VAC14, MDS3, TAL1, COG7, USO1, MET12, YME2, STB3,
RAD26, ECM29, IES1, NMD2, RAD24, TAF12, RRP5, CDC60, BRR2, ASR1, MCM4, PRP3, FSH3, TOP2, TIM11, NGL2, SNT1, ADE6, IDS2, LYS20, NUP133, RIF1, SMT3, TAH1, IMP3,
AVL9, MATALPHA1, FUN19, UTP21, ALK1, NOT3, FAR11, RSC8, RFC4, EMC5
